Factor: msh-5 (MutS protein homolog 5)
Species: Caenorhabditis elegans
Database: ChIP-Atlas target genes
Method: ChIP-seq peaks within 1 kb of the transcription start site, averaged over public experiments; at most 1,000 genes are listed

Genes ranked by mean peak score (527):
frm-5.2, T27A8.7, fbxb-58, C26H9A.3, ins-39, his-37, C50F4.6, C55C3.8, T24D8.6, Y80D4G.2, trf-2, ZK1053.2, F09E10.1, F55G7.5, F39E9.14, Y62E10A.3, his-65, his-57, his-47, clec-9, C53C11.4, his-66, his-58, his-48, cyp-31A2,
K08D8.6, K08D8.1, unc-82, sdc-2, C06B3.7, C06B3.6, Y51B9A.5, Y57G11C.8, Y8A9A.2, srh-246, Y57G11C.1130, sre-47, his-9, his-26, his-25, his-14, his-13, his-10, his-60, his-59, fbxa-75, Y62H9A.7, clc-23, his-62, his-61,
C09G1.2, Y41E3.13, ego-1, F26A3.4, smgl-2, Y37E11AM.2, fat-6, ZK822.9, set-21, rpl-7A, Y61B8B.3, his-18, his-17, frpr-13, his-44, his-43, his-16, his-15, his-12, his-11, egas-1, his-64, his-63, K08F11.1, kin-14,
his-68, his-67, alg-5, chmp-7, asp-19, his-54, his-53, his-52, his-51, his-22, his-21, his-20, his-19, Y23H5B.3, lgg-1, C32D5.8, rpa-2, Y1A5A.1, C36E8.6, ceh-92, Y66D12A.6, T13G4.4, his-50, his-49, his-28,
his-27, K06C4.1, F07B7.8, fbxb-72, F55G7.1, Y47H10A.4, mog-4, clec-223, Y54B9A.1, pck-2, snf-7, srz-32, his-34, his-33, his-30, his-29, set-16, drr-2, snt-5, wee-1.3, Y53C12A.6, Y53C12A.11, wrt-5, pcn-1, his-6,
his-5, lgc-26, his-32, his-31, fil-2, Y53F4B.7, rgs-8.2, syp-4, urm-1, taf-11.3, sly-1, sip-1, dod-3, Y53F4B.26, ZK470.2, rpl-5, col-38, pmp-2, ZK1248.17, H41C03.3, his-41, dpsm-1, tasp-1, rnf-113, K01G5.10,
F28H1.5, str-52, srbc-20, his-4, his-3, fbxa-221, F09F7.6, AH10.2, top-2, npp-3, his-56, his-55, his-46, his-45, rpb-5, Y71A12B.12, B0035.21, cku-80, R07E5.7, rgs-8.1, W09C5.12, nep-26, mdt-22, clpp-1, fbxl-2,
elk-2, best-18, egg-5, Y73F8A.14, sna-2, Y43F4A.4, T13F2.6, irld-1, oac-50, mdt-26, lin-36, his-8, his-7, F40E3.3, B0511.11, F31F7.1, dnc-3, oaz-1, F55H12.2, srh-2, rab-14, nipi-3, icl-1, sdz-19, rpl-3,
oac-12, sec-61.G, F32D8.13, H27M09.5, ubc-6, iff-2, aka-1, F54C9.14, ZC262.7, col-52, R11.4, rpl-37A, bop-1, pqn-51, K11D12.14, M02B1.3, Y54G11A.2, T28B8.1, pro-1, Y62H9A.9, M162.15, ugt-24, rpl-13A, lias-1, F45D3.4,
C49A9.6, ift-43, fut-3, nola-3, cnc-4, cnc-3, srt-28, nstp-10, his-35, ehbp-1, C24B9.3, tub-2, Y71G12A.5, H37A05.4, scl-3, scl-2, osm-11, T19H5.4, wwp-1, icd-2, Y105C5A.1272, Y105C5A.1268, F33H12.1, pqn-27, E01G4.3,
B0410.3, drn-1, K08E7.8, mtm-3, puf-9, atat-2, mfsd-13.1, imb-1, eif-3.C, ftt-2, Y71G12B.13, Y20F4.8, dpy-11, cal-1, T28H10.2, srh-269, F32D8.7, aakg-5, F13H8.2, F26F12.2, trap-3, sec-61.B, ZC204.13, gldi-8, ntl-11,
F59A6.11, cdc-48.1, K07E3.2, hrpu-1, Y43F8B.2, cpl-1, thoc-7, bus-12, sym-4, F18E3.13, F13C5.2, C25B8.8, F22B7.9, F17C11.12, F17C11.11, epg-9, F07H5.13, vha-12, tra-3, dld-1, nspg-9, adh-1, rps-19, rpn-11, hsr-9,
K07D4.2, F53A9.8, srx-125, dnj-13, F54D5.9, eef-1A.2, vha-3, vha-11, tyr-5, serp-1.1, rpl-15, imp-2, enpl-1, Y38F2AL.12, pkhm-2, K11H12.8, K11H12.1, C04A11.5, npp-2, mei-1, F42A10.9, snpc-3.4, cct-5, atf-7, F25F2.1,
set-4, rpt-4, nfyc-1, kel-3, hcp-1, atf-6, Y54F10BM.9, dpy-27, zip-5, srx-93, T25D1.3, sec-61.A, rps-18, ubc-7, rps-13, nfx-1, lsm-5, C33A11.2, hal-3, tim-1, sucl-1, pdi-6, Y75B8A.23, T26E3.4, mrpl-28,
spat-2, mecr-2, W01A11.1, rpl-12, lin-54, cnnm-2, R04E5.9, ztf-17, unc-116, spat-3, rga-3, gpap-1, dsh-2, scpr-1, K09H11.9, F57G12.1, his-2, his-1, zfp-3, Y48G1C.8, lin-56, tmed-10, cyc-1, ZC250.4, spc-1,
smo-1, K12C11.7, rps-4, bet-2, Y43B11AR.3, M70.5, prmt-9, F16G10.9, rgr-1, gpr-2, vps-39, xnp-1, xbp-1, rsp-8, sup-46, rab-7, mex-1, lsm-3, fust-1, fat-2, Y62E10A.13, W03C9.5, snb-1, pqn-87, nhx-5,
let-630, hcp-6, cbp-1, Y59A8B.24, rpl-35, mai-2, hrpk-1, swsn-7, rpl-31, sac-2, ccar-1, Y42G9A.2, mrpl-37, mek-5, lin-38, hrpr-1, eel-1, col-72, C37A2.8, gcn-1, atfs-1, ZC506.1, Y18D10A.4, W09D10.5, R11A5.6,
F48D6.4, tdo-2, rme-1, fat-5, vps-37, F58D5.5, nhr-14, wht-3, trap-2, sre-40, ile-2, har-1, acl-2, F53B2.8, gsox-1, F21C10.10, Y81B9A.2, rpt-6, marb-1, his-72, daf-14, F44E7.3, sqrd-1, rps-16, mut-15,
fib-1, epc-1, Y111B2A.12, T21H3.1, F25A2.1, K10C3.5, K10C3.4, fzr-1, fcd-2, adss-1, uba-1, skpo-1, npp-19, nlp-76, hpo-29, eif-3.B, F14E5.2, rab-18, par-2, lin-46, kbp-4, epn-1, R186.8, R186.3, M70.1,
rnh-2, gpd-3, clec-221, slc-36.1, myrf-2, klp-19, cwf-19L2, ubql-1, pdi-3, R03D7.2, W07G1.1, spin-2, rpl-10a, nlp-4, lpd-6, lin-52, dscc-1, adm-2, ZK632.9, Y71F9AL.9, T21D12.7, F59C6.18, D1054.18, C39E9.8, cdk-7,
ppm-1.A, nth-1, mcm-5, let-70, klc-1, atg-7, srw-67, catp-1, F18E3.11, thk-1, rad-51, pgph-1, lin-24, C06G4.4, unc-14, F46C5.1, vps-25, ttr-25, suf-1, rpl-26, F10E7.5, F08G2.8, rpb-3, pas-4, nhr-141,
nhr-247, syd-2
